# glutathione peroxidase activity

Organism: Xenopus tropicalis
Source: Gene Ontology annotations
Aspect: molecular function
Evidence codes: IBA biological aspect of ancestor; IEA electronic annotation

Catalysis of the reaction: 2 glutathione + H2O2 = oxidized glutathione + 2 H2O.

Genes annotated directly (3):
- cp (ceruloplasmin (ferroxidase)): enables, IEA
- gpx7 (glutathione peroxidase 7): enables, IEA
- gpx8 (glutathione peroxidase 8 (putative)): enables, IEA

Genes annotated directly: enables, IEA; IBA (4):
- gpx2 (glutathione peroxidase 2)
- gpx3 (glutathione peroxidase 3)
- gpx1 (glutathione peroxidase 1)
- gstk1 (glutathione S-transferase kappa 1)

Genes annotated directly: enables, IBA (8):
alox5ap, gpx4, LOC100127860, ltc4s, ltc4s.2, mgst2, mgst3, XB5796436

Identifier: GO:0004602
Parent terms: is a peroxidase activity
